Organism: Candida parapsilosis CDC317
Source: Gene Ontology annotations
Aspect: biological process
Evidence codes: IEA electronic annotation

Genes annotated directly (1):
- CPAR2_101920 (uncharacterized protein): acts upstream of or within, IEA

GO term: cytokinin biosynthetic process
The chemical reactions and pathways resulting in the formation of cytokinins, a class of adenine-derived compounds that can function in plants as growth regulators.
Identifier: GO:0009691
Synonyms: cytokinin anabolism; cytokinin biosynthesis; cytokinin formation; cytokinin synthesis
Parent terms: is a cytokinin metabolic process; is a hormone biosynthetic process
